cerebrocostomandibular syndrome
Drosophila melanogaster, Alliance of Genome Resources disease annotations

A syndrome characterized by severe micrognathia, posterior rib and palate defects, and often intellectual disability that has material basis in heterozygous mutation in SNRPB on 20p13.

Identifier: DOID:0111248
Synonyms: CCMS; CCM syndrome; cerebrocostomandibular-like syndrome; cerebro-costo-mandibular syndrome; rib gap defects with micrognathia; SNRPB-RELATED CONDITION
Parent terms: is a autosomal dominant disease; is a intellectual disability; is a syndrome; is a Micrognathism
Evidence codes: IEA electronic annotation

Associated genes (1):
- SmB (Small ribonucleoprotein particle protein SmB): implicated via orthology, IEA based on SNRPB (Hsa), Snrpb (Mmu)
